# Malignant Granular Cell Tumor

Organism: Rattus norvegicus
Source: Rat Genome Database disease ontology annotations
Evidence codes: ISO sequence orthology

Genes annotated directly (1):
- Brd7 (bromodomain containing 7): ISO from ClinVar

Identifier: DOID:9008863
Parent terms: is a cell type cancer; is a granular cell tumor
